Organism: Dictyostelium discoideum
Source: Gene Ontology annotations
Aspect: molecular function
Evidence codes: IBA biological aspect of ancestor; IEA electronic annotation; IMP mutant phenotype

Genes annotated directly (3):
- ada: enables, IBA; IEA
- DDB_G0278943: enables, IEA
- DDB_G0275179: enables, IMP PMID:41406008; IEA; IBA

Further genes annotated to more specific terms (7):
DDB_G0271914, DDB_G0272030, DDB_G0272442, DDB_G0282171, DDB_G0286161, DDB_G0288019, DDB_G0288099

GO term: adenosine deaminase activity
Catalysis of the reaction: adenosine + H2O = inosine + NH4+.
Identifier: GO:0004000
Synonyms: adenosine deaminase reaction
Parent terms: is a hydrolase activity, acting on carbon-nitrogen (but not peptide) bonds, in cyclic amidines; is a deaminase activity
Child terms with annotated genes: tRNA-specific adenosine deaminase activity (8)
